Organism: Homo sapiens
Source: Enrichr library Rare Diseases AutoRIF Gene Lists
Set type: genes associated with a disease
Resource: https://amp.pharm.mssm.edu/geneshot/

Genes (24):
TNF, RHO, FES, CD68, NLRP3, CD163, IL2, PGP, BCR, MBL2, ITCH, LARS1, NGF, KIT, SHF, MVP, IL1RN, POMC, VAX2, MC1R, PTGS2, IL6, CXCR2, NOS2

Gene set: Vulvar Vestibulitis Syndrome
